Organism: Homo sapiens
Source: ChEA3 tissue library, colon
Content: genes co-expressed with the factor in samples of this tissue

Co-expressed genes (300):
GASK1A, MEIS1, DNM1P47, CORO6, PABPC5, ZNF528, ADHFE1, WDR86, UST, RBM14-RBM4, RP11-541E12.1, JPH2, C16orf86, KLF9, ZNF235, AGTR1, ADRB2, SUPT20HL2, HIGD2B, AC037459.4, RP11-195F19.5, SPMAP2L, PTGIS, ZNF248, HDAC4,
NKAPL, KANSL1L, CEBPD, RPL37AP1, ACACB, PMS2P2, HAPLN2, EXTL1, ZNF324B, EIF4BP9, SDR42E2, HSPB7, HAND2, MAMDC2, SETBP1, RP11-290H9.2, PROCA1, EFCAB13, SHF, TMEM200B, RFESD, U91328.2, FHL5, AC010646.3, RP11-211G3.2,
ZNF570, RP11-97C18.1, CIMIP2B, RAP2CP1, LIFR, EP400P1, BNC2, RP11-174O3.3, ABHD17AP6, DEMA1, RP11-211N8.3, DENND6A, KCTD7, TGFBR3, CYP4A44P, COL24A1, RELL1, LDB3, CTB-56J15.1, AC129778.2, NLRP14, FRG2C, SETMAR, STON1, ADCY5,
CTD-2135J3.4, RP1-313L4.4, CYB5D2, RP5-859I17.2, FAR2P3, LAMA2, RP11-427P5.2, PDZRN3, MTERF2, CNR1, RP11-209A2.1, PTGER3, ULK2, TEC, UBE2F-SCLY, RP11-846F4.6, KCNAB3, GPX3, SLIT2, CACNA1C, ABCA1, DMD, MTHFR, TACR2, FMC1,
CHRDL1, SYN3, STARD13, KLF15, AC069368.3, ABCA6, RNF150, STARD9, TNS1, STAG3L1, SPATA6, HOXA2, SNAP47, CACNA2D1, RERG, TENT5B, FOXP2, PNCK, RASL12, BEX4, UBXN10, AC013286.1, LIMS3, FTH1P14, PTPRM,
GPR17, COL21A1, ADCYAP1R1, CCDC142, YPEL4, FAM76A, KCNMA1, ABHD5, ZNF595, SVIL, PRKG1, NGF, RUFY1, TPTE2P5, ITPR1, LMO3, PTCHD1, RP11-130N24.2, FDXACB1, ELOBP3, ZNF540, PELI2, DZIP1L, ARHGAP10, DIP2C,
HNRNPA1P36, MROH8, LIN37, REEP1, RPL39P29, HLX, STYXL1, QRICH1, DEFB130A, RP11-1236K1.1, PLCL1, PDE3A, RIN2, RIBC2, ITGA9, RP11-701H24.9, RP11-729L2.2, C5orf34, GUCY1A1, RP11-208G20.3, AC005588.2, BLTP3A, WDR74, MTND2P14, CRY2,
NBEA, C2orf42, PAOX, SPMIP6, SH3BGR, ANK2, RP11-89K11.1, DAAM1, RNF217, METTL24, TNXB, TMUB2, FHL3, RP11-26F2.2, TRO, PRELP, UBAP2, CEP295NL, APLF, MED28P6, OSBPL9P5, FILIP1, COL8A2, ARHGEF17, NHEJ1,
PRUNE2, ITPKB, MTND4LP9, AC002366.3, ZDHHC17, H2BC20P, ZEB1, DPP6, DGKG, AMOTL1, ARHGEF26, CCDC163, LINC02693, NT5DC3, ARHGAP6, PEG3, RP11-111A24.1, RP11-1J4.1, RP11-500K19.2, RBPMS, RP11-452D2.2, SMTN, KANK2, LMOD1, CILP,
LIPI, CACNB2, FAT4, KLHDC8B, C9orf43, PRR3, MEF2A, RP11-554L12.3, SCN7A, ZNF566, AC009487.6, FKBP5, TRPC1, MAB21L2, ZNF75A, SORBS1, RP1-27C22.1, RP11-494I9.1, LPP, RPL36P19, SEMA6C, ASB5, BAHCC1, SOX13, CHMP1B2P,
RP11-358D17.1, BCL7B, TMEM17, PANK2, HIF3A, AKT3, OR9P1P, LNP1, ANGPTL1, RAB34, ITGA7, MESTP1, SLMAP, CTD-3092A11.1, RBMX, C22orf39, PIAS3, CD163, CSKMT, CCDC8, NIPSNAP3B, ZHX3, NUDT18, GLTPD2, KIAA1755,
CDH19, NCSTNP1, USP51, RP11-312P21.2, CITED4, PBX1, OR5BM1P, PIK3R1, NOTCH4, CX3CL1, RP11-143N13.4, KCNE4, USP9YP18, SLC9B1, METTL1, JCAD, PPP1R12B, EFHB, ITGB1BP2, ITIH5, ZNF250, SLC25A41, NPR1, PDK4, ACVR2A

Transcription factor: ZBTB16 (zinc finger and BTB domain containing 16)
